# SP110 (SP110 nuclear body protein)

Organism: Homo sapiens
Source: ChEA3 tissue library, skin
Content: genes co-expressed with the factor in samples of this tissue

Co-expressed genes (300):
FAM110D, C9orf78, U2AF1L4, SLC26A4, CRB1, ALG14, AFMID, SIX3, HNF1B, MYO3B, AC083899.1, ZNF333, CNR2, ZSWIM1, MMACHC, PDE11A, MIR9-1HG, CD3G, LLNLF-187D8.1, DPP6, MS4A10, RP11-275N1.3, VRK3, CSF2RA, IGHD3-22,
PCDHB1, HLA-N, RP11-408E5.8, RP1-207H1.2, KRTAP19-9P, CTD-2194M22.1, CDKL1, IGHVIII-2-1, ADRB1, IGKV3-34, MTND3P20, DEFA9P, RP11-5P18.11, GDPGP1, SNRPCP18, LLNLF-191E4.2, XXBAC-B33L19.10, RP11-373F14.2, RP5-1014O16.10, LA16C-60G3.5, RP4-775C13.2, RP11-529A4.9, RP5-837O21.8, IGHV8-51-1, RP11-317O24.3,
RP11-779O18.4, AC007967.2, AC098784.1, WI2-2221J1.1, UBDP1, TSPY23P, RP11-536C10.22, GU182353.5, RPS3AP46, MRPS18BP1, TRDJ1, TRBV12-1, GU182339.12, GU182347.12, KRTAP9-10P, GU182352.6, CTD-2127O16.2, RP11-331O9.2, RP11-272G22.1, CT476828.1, CT476828.10, CT476828.12, CT476828.13, CT476828.14, CT476828.16,
CT476828.17, CT476828.18, CT476828.19, CT476828.2, CT476828.23, CT476828.24, CT476828.25, CT476828.3, CT476828.4, CT476828.6, CT476828.9, RP11-598G2.1, ABC7-42418200C9.1, IGLVI-42, IGHVII-65-1, USP9YP33, IGHVIII-25-1, NUP210P2, RPS28P1, RP11-413N13.1, MRPS16P3, IGLV3-31, CH17-223I5.10, ELOCP10, ELOCP34,
TRAPPC2P8, TSPY24P, RP11-536C10.15, RP11-524L6.3, REXO1L9P, RP11-404J24.1, RP11-27G13.5, ELOCP12, ELOCP6, RP4-655C5.7, RP11-373F14.1, RP11-468N14.8, RAB9AP5, RP11-586K12.5, AC137527.2, GNG5P1, IGHVIII-67-3, MTND5P22, IGHVIII-5-1, LL22NC03-102D1.16, DNAJC19P2, IGHVIII-26-1, RP11-5K16.3, AC006445.1, CTD-2057D4.2,
TRIM60P10Y, RP11-726G23.8, RP11-192I24.1, AL133475.1, SLC25A48, RP11-1437A8.2, NMTRS-TGA3-1, AC010518.2, AC010518.3, RP11-529J17.5, IGHD3OR15-3A, IGHD3OR15-3B, IGHVII-67-1, TSPY16P, AC005042.1, AC006499.9, AC008622.1, AC009121.1, AC011380.1, AC012363.1, AC016734.1, AC018902.1, AC022210.1, AC026449.1, AC055866.1,
AC063956.1, AC063956.2, AC069499.1, AC073130.2, AC104581.1, AC105009.1, AL138751.1, AL158839.1, AL162426.1, AL356135.1, AP001888.1, CH17-184J24.2, CH17-184J24.3, CH17-184J24.4, CH17-220P3.1, CH17-220P3.2, CH17-220P3.3, CR759815.1, CR847794.1, CT476828.15, CT476828.7, CT476828.8, GU182339.6, GU182343.5, GU182351.11,
GU182354.3, GU182354.5, GU182358.3, IGHD1-1, IGHD1-14, IGHD1-20, IGHD1-26, IGHD1-7, IGHD1OR15-1A, IGHD1OR15-1B, IGHD2-21, IGHD4-11, IGHD4-17, IGHD4-23, IGHD4-4, IGHD4OR15-4A, IGHD4OR15-4B, IGHD5-12, IGHD5-18, IGHD5-24, IGHD5-5, IGHD5OR15-5A, IGHD5OR15-5B, IGHD6-13, IGHD6-19,
IGHD6-25, IGHD6-6, IGHD7-27, IGHV1OR16-2, IGHVIII-22-2, REXO1L10P, RP1-66C13.2, RP11-145M9.2, RP11-147B8.3, RP11-157B13.10, RP11-23E10.5, RP11-324E6.8, RP11-32B5.4, RP11-483E23.12, RP11-536P16.11, RP6-166C19.17, RP6-166C19.18, RP6-166C19.20, RP6-166C19.23, SPDYE13, TRBD1, TRDD1, TRDD2, TRDD3, USP9YP24,
VN1R105P, WI2-1043J20.1, XXBAC-BCX105G6.11, CTD-3216D2.4, RP11-76H14.5, RP11-395E19.5, USP9YP16, IGHVIII-67-2, AC008641.1, AL049872.1, SLC25A1P2, CYP3A137P, RP1-81D8.6, RP11-536C10.17, KB-1582A10.2, RP1-37N7.7, KRT18P53, AC017019.1, IGLVVII-41-1, AC137675.1, AC005176.3, GU182338.2, AC010655.1, RP11-507A3.1, IGHV3-50,
USP9YP12, RP11-144A16.5, AL135842.1, AC009892.2, RP11-284H12.1, ELOCP9, RP11-147B8.2, GU182343.7, AC126407.1, USP9YP35, RP11-148O7.2, RP4-562D20.2, AC010154.2, CTB-147N14.7, RP11-1118M6.2, IGHVII-51-2, TSPY14P, RP11-651H2.1, RP4-608O15.4, RP11-56L13.6, CDY19P, RP11-856M7.7, USP9YP6, RP3-468B3.4, RP11-480G7.3,
RP11-269M20.2, USP9YP36, RP6-166C19.12, RP6-166C19.13, RP6-166C19.15, RP6-166C19.19, RP6-166C19.21, RP11-363E6.1, PNPLA4P1, IGHVII-53-1, AC097463.2, RP11-586K12.7, YWHAEP2, USP9YP18, RP11-483E23.10, RP11-429G17.2, RP11-475F14.1, AL645922.1, CR753845.1, CTC-281M20.3, TRIM60P11Y, RP11-5C23.4, RP11-100N3.2, RP11-390C19.1, CRYGGP
